# Glycerol

Organism: Homo sapiens
Source: Harmonizome dataset CTD Gene-Chemical Interactions
Set type: chemical
Association: gene-chemical associations by manual literature curation
Measurement: association by literature curation

A triol with a structure of propane substituted at positions 1, 2 and 3 by hydroxy groups. (Chemical Entities of Biological Interest Ontology, CHEBI_17754)

Genes (18):
- ADA (adenosine deaminase)
- ADORA1 (adenosine A1 receptor)
- AGT (angiotensinogen)
- AKT1 (AKT serine/threonine kinase 1)
- ANGPTL4 (angiopoietin like 4)
- APOA1 (apolipoprotein A1)
- AQP10 (aquaporin 10)
- AQP3 (aquaporin 3 (Gill blood group))
- AQP7 (aquaporin 7)
- AQP9 (aquaporin 9)
- CYP2E1 (cytochrome P450 family 2 subfamily E member 1)
- GK (glycerol kinase)
- MGLL (monoglyceride lipase)
- NPPA (natriuretic peptide A)
- OAT (ornithine aminotransferase)
- POMC (proopiomelanocortin)
- PPARG (peroxisome proliferator activated receptor gamma)
- TP53 (tumor protein p53)

Link: http://ctdbase.org/detail.go?type=chem&acc=D005990
